Organism: Homo sapiens
Source: Gene Ontology annotations
Aspect: biological process
Evidence codes: NAS non-traceable author statement

Genes annotated directly (2):
- ANP32A (acidic nuclear phosphoprotein 32 family member A): involved in, NAS PMID:11830591
- SET (SET nuclear proto-oncogene): involved in, NAS PMID:11830591

Complexes and other annotated entities (1):
- Inhibitor of acetyltransferases complex: involved in, NAS PMID:11830591

Further genes annotated to more specific terms (280):
LMO4, USP44, TLR6, RPS6KB1, CARD14, LTA, MYD88, TNFSF15, MIDN, CARD10, CASS4, DEPTOR, CIMAP3, DDR2, PIK3R5, MMD2, YWHAG, PIK3CG, MAGEC2, PRLR, MAP2K3, CDC20, VPS25, ELANE, TSPYL2,
DTX3L, CHTF18, STOX1, FIRRM, PDCD10, APC, TNFRSF1A, GSK3B, PRKN, CDKN3, CDC6, UBE2S, TFAP4, FGF18, MAP2K1, SERTAD1, JTB, RASGRP1, LILRA5, PPIA, LTBR, DUSP7, ZNF622, ECT2, RPS2,
BANF1, SFN, CORO1C, MAD2L2, SMG8, DAPK1, THY1, FGF2, TAB2, AGT, CDK12, MAP3K4, TPX2, SNX9, ABI1, ZFP91, IP6K2, DBNDD2, DEFB114, STK11, LATS1, PTPN22, STRADB, GCKR, FZR1,
MMD, MYCNOS, CAMKK2, LYN, TNFRSF10A, ANGPT1, ZNF16, TNFRSF1B, CHMP6, PRKAR1B, CCDC88A, JMJD8, PDGFRB, PDGFB, NOLC1, JAK2, RFC3, CDKN2A, TRIB1, SOCS5, ABL1, HERC5, FBXO5, LAT, PAQR3,
PRKAR1A, TAOK3, CDC37, PRKAR2A, FLT3, PDCD4, GSKIP, GAS6, CIB1, ZFP36, MAP2K2, FGR, ACP4, STK38, DIRAS3, DYNAP, TAF7, PTK6, DNAJA1, RBL2, CCNG1, CDC25A, WNT5A, CSF1R, RFC2,
UBE2C, ETAA1, RIPK3, GPRC5A, RAP2C, CDK5RAP1, PABPN1, TLR3, STRADA, TARBP2, PKMYT1, EZH2, PIK3CA, CDC14B, PUM3, RASSF2, CDKN1B, MRNIP, CCNT1, RAPGEF2, LCP2, NEK10, AIDA, RAP1A, RGS14,
AKT1S1, RBL1, TPD52L1, KIF14, NPPA, CDC25C, TRAF2, PRKAR2B, MST1, ARRDC4, IRAK2, CHTF8, CHP1, MAD2L1, CD300A, ADCYAP1, ADIPOQ, CCNT2, FGFR1, CRIPTO, PPM1E, RHOA, GADD45A, SRCIN1, AGAP2,
INCA1, PYCARD, NHERF1, XRCC1, EEF1A2, RIPK1, NPRL2, NEDD9, MAGEA2, CEACAM1, HIPK3, HMGA2, LATS2, BLM, EIF4A2, MAPK8IP1, CDK5R2, CALCA, MAP3K7, ADARB1, RFC4, PTPN1, TIGAR, HGS, MARCHF6-DT,
LDB2, ARRDC3, MST1R, LDB1, UVRAG, SOCS4, S100A12, SPINDOC, MT-RNR1, TRIB3, IRAK4, TOM1L1, PTPRC, PPP1R3F, DSTYK, EMP2, PSMD10, MTOR, SNX6, HPF1, UNC119, BMI1, BCCIP, NRG1, ZGPAT,
SESN2, CEP43, EREG, MT3, DIPK2A, TRAF4, TRIB2, PRDX3, DOK7, CDK5RAP3, CHRNA7, SASH1, CACUL1, ADCY8, IRGM, TNFRSF10B, RFC5, RB1, HNRNPU, PTPRJ, TSG101, CEP85, SYAP1, PILRB, COPS8,
CCNY, IRAK1, TENM1, CCNE2, PKIA, ITGB1BP1, PIK3R6, ERRFI1, RAP2B, ZFYVE28, SIRT1, PTK2B, DSCC1, LTB, PIBF1, RTRAF, CDK5R1, IGF1, GTF2H1, ERBB2, ALS2, LEP, KSR1, CDKN1A, FLT1,
CCNK, FGF1, NEK7, TMIGD1, POLG2

GO term: regulation of transferase activity
Any process that modulates the frequency, rate or extent of transferase activity, the catalysis of the transfer of a group, e.g. a methyl group, glycosyl group, acyl group, phosphorus-containing, or other groups, from one compound (generally regarded as the donor) to another compound (generally regarded as the acceptor). Transferase is the systematic name for any enzyme of EC class 2.
Identifier: GO:0051338
Synonyms: transferase regulator
Parent terms: is a regulation of catalytic activity
Child terms with annotated genes: regulation of protein ADP-ribosylation (6); regulation of kinase activity (243); regulation of ubiquitin-protein transferase activity (18); negative regulation of RNA-dependent RNA polymerase activity (1); positive regulation of DNA-directed DNA polymerase activity (8); regulation of pyruvate kinase activity (1); negative regulation of polynucleotide adenylyltransferase activity (1); positive regulation of polynucleotide adenylyltransferase activity (1); regulation of glycogen (starch) synthase activity (3)
